GO term: adenyl ribonucleotide binding
Species: Candida dubliniensis CD36
Database: Gene Ontology annotations
Description: Binding to an adenyl ribonucleotide, any compound consisting of adenosine esterified with (ortho)phosphate or an oligophosphate at any hydroxyl group on the ribose moiety.
Identifier: GO:0032559
Parent terms: is a adenyl nucleotide binding; is a purine ribonucleotide binding
Child terms with annotated genes: ATP binding (385); AMP binding (4); cAMP binding (1); ADP binding (2)
Aspect: molecular function
Further genes annotated only to more specific terms: 388
Evidence codes: IEA electronic annotation

Genes annotated directly (1):
- ATP1 (F1F0 ATP synthase subunit alpha): enables, IEA
